G16175ZV
Homo sapiens, Enrichr library GlyGen Glycosylated Proteins 2022

Set type: proteins carrying a glycan
Resource: https://www.glygen.org/

Genes (11):
- AZGP1 (alpha-2-glycoprotein 1, zinc-binding)
- BGN (biglycan)
- COL12A1 (collagen type XII alpha 1 chain)
- COL6A2 (collagen type VI alpha 2 chain)
- FN1 (fibronectin 1)
- IGSF8 (immunoglobulin superfamily member 8)
- LAMP2 (lysosome associated membrane protein 2)
- MMP1 (matrix metallopeptidase 1)
- SORT1 (sortilin 1)
- THBS1 (thrombospondin 1)
- VWF (von Willebrand factor)
